# Nguyen syndrome

Organism: Rattus norvegicus
Source: miEAA, MNDR mature

microRNAs (1):
- rno-miR-214-3p
